THEOPHYLLINE
Homo sapiens, DGIdb

Targets (23):
- ADORA1 (adenosine A1 receptor): inhibitor; ChEMBL, GuideToPharmacology, TEND, TdgClinicalTrial
- ADORA2A (adenosine A2a receptor): inhibitor; ChEMBL, GuideToPharmacology, TEND, TdgClinicalTrial
- ADORA2B (adenosine A2b receptor): inhibitor; ChEMBL, GuideToPharmacology, TEND, TdgClinicalTrial
- ADORA3 (adenosine A3 receptor): inhibitor; ChEMBL, GuideToPharmacology
- CYP1A2 (cytochrome P450 family 1 subfamily A member 2): PharmGKB
- CYP2E1 (cytochrome P450 family 2 subfamily E member 1): PharmGKB
- CYP3A4 (cytochrome P450 family 3 subfamily A member 4): PharmGKB
- EHMT2 (euchromatic histone lysine methyltransferase 2): DTC
- IFNG (interferon gamma): NCI
- IL2RA (interleukin 2 receptor subunit alpha): NCI
- ITGAM (integrin subunit alpha M): NCI
- MAPKAPK2 (MAPK activated protein kinase 2): NCI
- MPO (myeloperoxidase): NCI
- NOS1 (nitric oxide synthase 1): NCI
- NOS2 (nitric oxide synthase 2): NCI
- PDE3A (phosphodiesterase 3A): inhibitor; ChEMBL, TEND, TdgClinicalTrial
- PDE3B (phosphodiesterase 3B): inhibitor; ChEMBL
- PDE4A (phosphodiesterase 4A): inhibitor; ChEMBL, TEND, TdgClinicalTrial
- PDE4B (phosphodiesterase 4B): inhibitor; ChEMBL, TEND, TdgClinicalTrial
- PDE4C (phosphodiesterase 4C): inhibitor; ChEMBL
- PDE4D (phosphodiesterase 4D): inhibitor; ChEMBL
- PDE5A (phosphodiesterase 5A): TEND, TdgClinicalTrial
- PRKAR2B (protein kinase cAMP-dependent type II regulatory subunit beta): NCI
